Organism: Xenopus laevis
Source: Gene Ontology annotations
Aspect: molecular function
Evidence codes: IDA direct assay; IEA electronic annotation; ISS sequence or structural similarity

Genes annotated directly (2):
- dmrt1.L (doublesex and mab-3 related transcription factor 1 L homeolog): enables, IDA PMID:20573695
- foxn4.S (forkhead box N4 S homeolog): enables, ISS

Genes annotated directly: enables, IEA (4):
srf.L, yy1.S, yy1.L, srf.S

Further genes annotated to more specific terms (90):
brf2.S, dhx9.L, e2f1.L, e2f1.S, e2f3.L, e2f3.S, e2f4.L, e2f4.S, e2f5.L, e2f5.S, e2f6.L, e2f6.S, e2f7.L, e2f7.S, e2f8.L, eomes.L, eomes.S, foxo3.L, gabpa.L, gabpa.S, hnf4a.L, hnf4a.S, hnf4b.L, hnf4b.S, hnf4g.L,
hnf4g.S, insm1.L, maz.L, maz.S, mga.L, myod1.L, myod1.S, nfat5.L, nfat5.S, nfe2.L, nfe2.S, nfe2l1.L, nfe2l1.S, nfe2l2.L, nfe2l2.S, nfe2l3.L, nfe2l3.S, nkx2-5.S, nr1d1.L, pax6.L, pax6.S, prmt5.S, rbmx.S, rbpj.L, rbpj.S,
relb.L, relb.S, rfx2.S, tbx1.L, tbx1.S, tbx15.L, tbx18.L, tbx18.S, tbx2.L, tbx2.S, tbx20.L, tbx21.L, tbx22.L, tbx22.S, tbx3.L, tbx3.S, tbx4.L, tbx4.S, tbx5.L, tbx5.S, tbxt.2.S, tbxt.L, tbxt.S, tcf12.L, tcf21.L,
tcf3.L, tet3.L, tet3.S, top1.L, usf1.S, usf2.L, usf2.S, vegt.L, vegt.S, zfhx3.L, zfhx3.S, znf281.L, znf281.S, znf536.L, znf750.L

GO term: cis-regulatory region sequence-specific DNA binding
Binding to a specific upstream regulatory DNA sequence (transcription factor recognition sequence or binding site, located in cis relative to the transcription start site (i.e., on the same strand of DNA) of a gene transcribed by some RNA polymerase. Cis-regulatory sites are often referred to as a sequence motifs, enhancers, or silencers.
Identifier: GO:0000987
Parent terms: is a transcription cis-regulatory region binding
Child terms with annotated genes: RNA polymerase II cis-regulatory region sequence-specific DNA binding (91); RNA polymerase III cis-regulatory region sequence-specific DNA binding (1)
